microRNA set: CBFB
Species: Homo sapiens
Database: miEAA, NPInter mature

microRNAs (118):
- hsa-miR-100-3p
- hsa-miR-101-3p
- hsa-miR-103a-2-5p
- hsa-miR-106a-3p
- hsa-miR-106b-3p
- hsa-miR-107
- hsa-miR-1179
- hsa-miR-1193
- hsa-miR-1207-3p
- hsa-miR-1251-5p
- hsa-miR-126-3p
- hsa-miR-1265
- hsa-miR-1266-5p
- hsa-miR-128-3p
- hsa-miR-1298-5p
- hsa-miR-1305
- hsa-miR-130a-3p
- hsa-miR-130b-3p
- hsa-miR-1324
- hsa-miR-144-3p
- hsa-miR-145-3p
- hsa-miR-150-3p
- hsa-miR-151a-3p
- hsa-miR-153-3p
- hsa-miR-154-3p
- hsa-miR-155-3p
- hsa-miR-15a-3p
- hsa-miR-15b-3p
- hsa-miR-16-1-3p
- hsa-miR-17-3p
- hsa-miR-1911-3p
- hsa-miR-193a-3p
- hsa-miR-193b-3p
- hsa-miR-194-5p
- hsa-miR-195-3p
- hsa-miR-19a-3p
- hsa-miR-19b-1-5p
- hsa-miR-20a-3p
- hsa-miR-20b-3p
- hsa-miR-21-3p
- hsa-miR-214-5p
- hsa-miR-216a-3p
- hsa-miR-217-5p
- hsa-miR-221-3p
- hsa-miR-222-3p
- hsa-miR-27a-3p
- hsa-miR-27b-3p
- hsa-miR-28-3p
- hsa-miR-2909
- hsa-miR-301a-3p
- hsa-miR-301b-3p
- hsa-miR-30a-3p
- hsa-miR-30b-3p
- hsa-miR-30c-1-3p
- hsa-miR-30d-3p
- hsa-miR-30e-3p
- hsa-miR-3118
- hsa-miR-3121-3p
- hsa-miR-3139
- hsa-miR-3145-3p
- hsa-miR-3166
- hsa-miR-3190-5p
- hsa-miR-34a-3p
- hsa-miR-34c-3p
- hsa-miR-3666
- hsa-miR-3681-3p
- hsa-miR-374a-3p
- hsa-miR-374b-3p
- hsa-miR-376a-3p
- hsa-miR-376b-3p
- hsa-miR-379-3p
- hsa-miR-411-3p
- hsa-miR-424-3p
- hsa-miR-4262
- hsa-miR-4291
- hsa-miR-4293
- hsa-miR-4295
- hsa-miR-432-3p
- hsa-miR-4327
- hsa-miR-4328
- hsa-miR-449a
- hsa-miR-449b-3p
- hsa-miR-454-3p
- hsa-miR-486-3p
- hsa-miR-487a-3p
- hsa-miR-489-3p
- hsa-miR-491-3p
- hsa-miR-497-3p
- hsa-miR-5195-3p
- hsa-miR-519d-3p
- hsa-miR-520g-3p
- hsa-miR-520h
- hsa-miR-526b-3p
- hsa-miR-539-5p
- hsa-miR-548c-3p
- hsa-miR-548t-5p
- hsa-miR-548x-3p
- hsa-miR-574-3p
- hsa-miR-582-3p
- hsa-miR-590-3p
- hsa-miR-596
- hsa-miR-607
- hsa-miR-612
- hsa-miR-615-3p
- hsa-miR-624-3p
- hsa-miR-625-3p
- hsa-miR-651-5p
- hsa-miR-657
- hsa-miR-664a-3p
- hsa-miR-7-1-3p
- hsa-miR-7-2-3p
- hsa-miR-708-3p
- hsa-miR-770-5p
- hsa-miR-873-5p
- hsa-miR-892b
- hsa-miR-93-3p
- hsa-miR-944
- hsa-miR-96-3p
